Nintedanib
Homo sapiens, KEA3, KinomeScan library

Content: kinases bound by a drug in KINOMEscan assays

Kinases bound (21):
ABL1 BMP2K CLK1 FLT3 JAK1 JAK3 KIT LCK M3K2 MAP3K19 MAP3K7 MELK MERTK MP2K1 MP2K5 MST1 NTRK1 PKNB PRP4K RET VGFR2
